Jensen COMPARTMENTS
Organism: Homo sapiens
Source: Enrichr
Each entry lists proteins located in a subcellular compartment.

Sphere organelle: COIL, SRSF2, XYLT2, EWSR1, TOP1, ANK1, FBL, NPB
Spindle envelope: CENPE, ANLN, TPR, BUB1B, ZNF207, BUB3
Spot adherens junction: TJP2, TJP1, DSP, CDH17, TJP3
Stereocilia tip-link density: CDH23, PCDH15, MYO7A, WHRN, CDH17, USH1C, PDZD7
Stigma papilla: CDH1, NUP214, TXN, TCHH, TSC2, AP5B1
Synapse associated extracellular matrix: ACAN, HAPLN1, BCAN, GRIA1, NCAN, TNR
Synaptic vesicle lumen: NSF, PRDX5, SLC32A1, VAMP2, ATP12A
Trans spliceosomal complex: MT-TA, PRPF8, BBOX1, SNRNP70, RN7SL1, SNRPC
Transmembrane actin-associated (TAN) line: LMNA, TMEM201, SUN2, FMN1, EMD, SYNE2
Type III site-specific deoxyribonuclease complex: IFIH1, MAVS, DHX58, SRSF1, PIP, IRF3, TCF3
Type V protein secretion system complex: UBAP1, GNAS, SLC4A1, LIAS, LOXL1
U11/U12 snRNP: USP39, RNU12-2P, RNU11, SHMT1, SF3B1
U4atac snRNP: RNU4ATAC, SNU13, RNU6ATAC, PRPF31, NOP56
U4atac/U6atac snRNP: SART3, RNU4ATAC, SNU13, RNU11, RNU6ATAC
UTP-C complex: PDCD11, MPHOSPH10, BMS1, RRP36, UTP20, 18S
Upper tip-link density: CDH23, PCDH15, MYO7A, CDH17, USH2A, USH1C, PDZD7
Uropod membrane: TF, CXCL12, HSP90AA1, CMAS, SDC1
VCP-NSFL1C complex: VCPIP1, NPLOC4, VCP, UFD1, UBD, DCTN1
Viral occlusion body: DTYMK, DUT, CNOT3, LEP, TACSTD2
Yolk plasma: VWF, CSNK2B, AFP, B2M, CTSD, APOB
bub1-bub3 complex: H2AC18, BUB1B, KNL1, TTK, BUB3, SGO1, BUB1
exon-exon junction subcomplex mago-y14: XPO1, EIF4A3, UBE2I, IPO13, RBM8A, CASC3, MAGOHB
high-affinity iron permease complex: TF, CBS, TFRC, RAB5A, RAB4A, TAFAZZIN
inaD signaling complex: DLG4, RHO, FKBP4, CALM3, CALM1
insulin-like growth factor ternary complex: GHR, IGFALS, IGFBP3, HSPB3, IGF1
interleukin-20 receptor complex: WWOX, IL24, IL19, PPARG, VEGFA
laminin-4 complex: ITGA1, NID1, BAG1, DMD, FYN, MAPK14
minus-end kinesin complex: KIFC2, KIFC1, KIF5B, RAC2, RAB5A, RAB4A, EEA1
UDP-N-acetylglucosamine transferase complex: BCHE, LMOD2, ALG14, ALG13, RAPH1
non-growing cell tip: ANLN, CLIP1, KLHL2, FMN1, DYRK1A, ARHGAP1, CAMKK2
nucleotide-excision repair factor 4 complex: FEN1, UBE2I, ERCC3, NES, S100B, ATP11A, UBE2N
peri-centrosomal recycling endosome: TF, TFRC, MTOR, RAB4A, RAB11A
HAUS complex: HAUS8, HAUS5, HAUS7, HAUS6, HAUS1, HAUS3, HAUS2
procollagen-proline 4-dioxygenase complex: CALD1, HSPA5, GORASP2, HSPB2-C11orf52, HSPB3, ZYX, HSPA4, HSPB1
protein-DNA-RNA complex: LEF1, SOX2, HNF4A, POU5F1, SERPINB6
pyrroline-5-carboxylate reductase complex: PROC, LAP3, PYCR1, LTO1, PRODH, DECR1
retromer, cargo-selective complex: SNX2, TBC1D5, WAS, PVR, VPS35, VPS26A, VPS29, RAB7A
serine-type peptidase complex: NRAS, MGAM, F9, ACY1, HRAS, F3, TFPI, APEH
syndecan-syntenin-ALIX complex: CD63, CD9, SDC1, FLOT1, SDCBP
trimethylamine-N-oxide reductase complex: MT-TA, IGSF6, GZMM, CDSN, GRPEL1, MT-TC
